mRNA capping enzyme complex
Bos taurus, Gene Ontology annotations

A protein complex that consists of an RNA 5' triphosphatase and a guanyl transferase (Cet1p and Ceg1p in S. cerevisiae; Pct1 and Ceg1 in S. pombe) and is involved in mRNA capping.

Identifier: GO:0031533
Parent terms: is a nuclear protein-containing complex
Aspect: cellular component
Evidence codes: IEA electronic annotation

Genes annotated directly (2):
- RAMAC (RNA guanine-7 methyltransferase activating subunit): part of, IEA
- RNMT (RNA guanine-7 methyltransferase): part of, IEA
